MP_MAMMARY_GLAND_HYPERPLASIA
Mus musculus, MSigDB 2026.2.Mm, Mammalian Phenotype Ontology

increase in the number of normal cells in normal arrangement in the mammary gland, typically resulting in increased size

Exact source: MP:0000630

Members (9):
- Akt1 (Akt serine/threonine kinase 1)
- Apc (APC, WNT signaling pathway regulator)
- Brca1 (breast cancer 1, early onset)
- Cav1 (caveolin 1, caveolae protein)
- Cdh3 (cadherin 3)
- Cdkn2c (cyclin dependent kinase inhibitor 2C)
- Hras (Hras proto-oncogene, GTPase)
- Rb1 (RB transcriptional corepressor 1)
- Sirt2 (sirtuin 2)
